Gene class: Secreted in female reproductive system
Species: Homo sapiens
Database: Human Protein Atlas

Genes (38):
ADAM12 CSN1S1 CSN2 CSN3 CST9 ERVH48-1 GDF9 HTRA4 ISM2 KISS1 LALBA NOTUM OVGP1 PAEP PAPPA PAPPA2 PLAC1 PRG2 PRSS35 PSG1 PSG11 PSG2 PSG3 PSG4 PSG5
PSG6 PSG7 PSG8 PSG9 RSPO1 SCGB2A2 SERPINE2 SFRP4 TAC3 ZP1 ZP2 ZP3 ZP4
